MLN120B
Homo sapiens, DSigDB

Evidence: kinase inhibitor profiling, MRC panel

Targets (4):
- IKBKB (inhibitor of nuclear factor kappa B kinase subunit beta): 11.0% of control activity at 30.00uM
- PIM1 (Pim-1 proto-oncogene, serine/threonine kinase): 13.0% of control activity at 30.00uM
- MAPK15 (mitogen-activated protein kinase 15): 15.0% of control activity at 30.00uM
- CLK2 (CDC like kinase 2): 15.0% of control activity at 30.00uM
